Gene list: Maternal Effect MP:0003718
Species: Mus musculus
Database: Enrichr library MGI Mammalian Phenotype Level 4 2024
Set type: genes associated with a phenotype
Resource: http://www.informatics.jax.org/

Genes (85):
- a (nonagouti)
- Ada (adenosine deaminase)
- Adipoq (adiponectin, C1Q and collagen domain containing)
- Afap1 (actin filament associated protein 1)
- Airn (antisense Igf2r RNA)
- Apela (apelin receptor early endogenous ligand)
- Atox1 (antioxidant 1 copper chaperone)
- Atp7b (ATPase, copper transporting, beta polypeptide)
- Axin1 (axin 1)
- Bloc1s6 (biogenesis of lysosomal organelles complex-1, subunit 6, pallidin)
- Bsx (brain specific homeobox)
- Bub1 (BUB1, mitotic checkpoint serine/threonine kinase)
- Cblif (cobalamin binding intrinsic factor)
- Cdc20 (cell division cycle 20)
- Clp1 (CLP1, cleavage and polyadenylation factor I subunit)
- Clspn (claspin)
- Cnr1 (cannabinoid receptor 1)
- Crh (corticotropin releasing hormone)
- Csf2 (colony stimulating factor 2 (granulocyte-macrophage))
- Csn2 (casein beta)
- Dlg4 (discs large MAGUK scaffold protein 4)
- Dppa3 (developmental pluripotency-associated 3)
- Dppa4 (developmental pluripotency associated 4)
- Eif2ak4 (eukaryotic translation initiation factor 2 alpha kinase 4)
- Eif4h (eukaryotic translation initiation factor 4H)
- Etnk2 (ethanolamine kinase 2)
- Fau (FAU ubiquitin like and ribosomal protein S30 fusion)
- Foxb1 (forkhead box B1)
- G0s2 (G0/G1 switch gene 2)
- G3bp1 (G3BP stress granule assembly factor 1)
- Gja1 (gap junction protein, alpha 1)
- Gpr3 (G-protein coupled receptor 3)
- Grb7 (growth factor receptor bound protein 7)
- H1f1 (H1.1 linker histone, cluster member)
- Haao (3-hydroxyanthranilate 3,4-dioxygenase)
- Hormad1 (HORMA domain containing 1)
- Hsf2 (heat shock factor 2)
- Il11ra1 (interleukin 11 receptor subunit alpha 1)
- Inha (inhibin alpha)
- Itgb3 (integrin beta 3)
- Kdm1b (lysine (K)-specific demethylase 1B)
- Rbp2 (retinol binding protein 2, cellular)
- KHDC3L
- Kpna6 (karyopherin subunit alpha 6)
- Ldlr (low density lipoprotein receptor)
- Lepr (leptin receptor)
- Mre11a (MRE11A homolog A, double strand break repair nuclease)
- Mthfd1 (methylenetetrahydrofolate dehydrogenase (NADP+ dependent), methenyltetrahydrofolate cyclohydrolase, formyltetrahydrofolate synthase)
- Neat1 (nuclear paraspeckle assembly transcript 1 (non-protein coding))
- Nfia (nuclear factor I/A)
- Nlrp14 (NLR family, pyrin domain containing 14)
- Nlrp2 (NLR family, pyrin domain containing 2)
- Nlrp4e (NLR family, pyrin domain containing 4E)
- Nlrp5 (NLR family, pyrin domain containing 5)
- Nme1 (NME/NM23 nucleoside diphosphate kinase 1)
- Nos1 (nitric oxide synthase 1, neuronal)
- Nos3 (nitric oxide synthase 3, endothelial cell)
- Oas1b (2'-5' oligoadenylate synthetase 1B)
- Ooep (oocyte expressed protein)
- Pabpn1l (poly(A)binding protein nuclear 1-like)
- Phex (phosphate regulating endopeptidase homolog, X-linked)
- Pla2g4a (phospholipase A2, group IVA (cytosolic, calcium-dependent))
- Plgrkt (plasminogen receptor, C-terminal lysine transmembrane protein)
- Pmm2 (phosphomannomutase 2)
- Ptgs1 (prostaglandin-endoperoxide synthase 1)
- Rasa3 (RAS p21 protein activator 3)
- Rnf114 (ring finger protein 114)
- Rras2 (RAS oncogene related 2)
- Slc11a2 (solute carrier family 11 (proton-coupled divalent metal ion transporters), member 2)
- Slc23a1 (solute carrier family 23 (nucleobase transporters), member 1)
- Slc30a2 (solute carrier family 30 (zinc transporter), member 2)
- Slc30a4 (solute carrier family 30 (zinc transporter), member 4)
- Slc39a3 (solute carrier family 39 (zinc transporter), member 3)
- Slc39a4 (solute carrier family 39 (zinc transporter), member 4)
- Sprn (shadow of prion protein)
- Supv3l1 (suppressor of var1, 3-like 1 (S. cerevisiae))
- Tmprss6 (transmembrane serine protease 6)
- Trp73 (transformation related protein 73)
- Tshr (thyroid stimulating hormone receptor)
- Ube2q1 (ubiquitin-conjugating enzyme E2Q family member 1)
- Zar1 (zygote arrest 1)
- Zbed3 (zinc finger, BED type containing 3)
- Zcchc8 (zinc finger, CCHC domain containing 8)
- Zfp57 (zinc finger protein 57)
- Zscan10 (zinc finger and SCAN domain containing 10)
